Set: hsa-miR-541
Species: Homo sapiens
Database: Harmonizome dataset TargetScan Predicted Conserved microRNA Targets
Description: microRNA 541. microRNAs (miRNAs) are short (20-24 nt) non-coding RNAs that are involved in post-transcriptional regulation of gene expression in multicellular organisms by affecting both the stability and translation of mRNAs. miRNAs are transcribed by RNA polymerase II as part of capped and polyadenylated primary transcripts (pri-miRNAs) that can be either protein-coding or non-coding. The primary transcript is cleaved by the Drosha ribonuclease III enzyme to produce an approximately 70-nt stem-loop precursor miRNA (pre-miRNA), which is further cleaved by the cytoplasmic Dicer ribonuclease to generate the mature miRNA and antisense miRNA star (miRNA*) products. The mature miRNA is incorporated into a RNA-induced silencing complex (RISC), which recognizes target mRNAs through imperfect base pairing with the miRNA and most commonly results in translational inhibition or destabilization of the target mRNA. The RefSeq represents the predicted microRNA stem-loop. [provided by RefSeq, Sep 2009] (NCBI Entrez Gene Database, 100126308)
Link: http://www.targetscan.org/cgi-bin/targetscan/vert_70/targetscan.cgi?mirg=hsa-miR-541
Set type: microRNA
Association: target gene-microRNA associations predicted using conserved miRNA seed sequences
Measurement: association by computational motif search

Genes (168):
SMOC1, ME2, WBP1, ELAPOR2, RAD54L2, PBX3, RAB11FIP1, LSM12, SEZ6, STK38, ASIC1, COTL1, MTSS1, ZFHX2, NTRK2, SELENOS, JPH4, WNK4, GALE, ETV6, AGO1, IRS1, LENEP, SUPT16H, RFXAP,
KIF17, CD79B, NPAS2, NCKAP5L, SYNDIG1L, TMEM178B, ZNF280C, TPPP3, ASXL1, BBC3, NREP, WNT11, ITM2C, RAB29, ELN, DBH, KDM6B, TIMP2, KCNJ11, EFNB1, WDR82, ILF3, PHF8, ALPK3, EPHA8,
TOMM40L, AMIGO1, EIF2B3, RNF5, ST8SIA4, ELOVL1, SNX1, NDRG3, FAM120C, STK35, PTGR3, FCHSD1, RNF41, ATG2A, VTI1A, RARG, SLITRK2, PAN2, KPNB1, RIOX2, MYO1C, CTDP1, METTL8, COL11A2, SORT1,
OTUD5, GLCCI1, CAPN12, BICRAL, UBAP1, ZNF747, NRGN, GRIN1, CDH24, MYEF2, SLC6A8, PLCD3, BAGE2, BAGE3, HAPSTR1, BAZ1B, CDC42BPG, NMT1, MOCS1, GRIPAP1, USP9X, TMEM132E, GRID1, FBXL20, TNS4,
ZNF385A, MLEC, SYNGR1, ZDHHC21, CAMKK1, PELI3, TSPAN9, CADM3, EMILIN3, HOXA11, STX17, RGMB, WNT4, BRCA1, DCX, CPLX2, COG5, KPNA6, ANTXR2, CHMP7, HMG20A, SMG5, STX1B, GIGYF1, USB1,
SARM1, DGKB, PLD3, ANKRD52, RHO, UBTF, CSK, MNT, GRIA4, ITGA3, SYT7, CNTFR, ZNF740, BAHCC1, RAB1B, SP1, KLHL17, GABRA4, L1CAM, DLGAP4, KIAA0930, SCUBE3, LRCH4, INHBB, SHMT2,
TMEM229B, MSI1, LDLRAD2, PLEKHM1, KIF21B, CTIF, HCN2, KCTD15, ZER1, LHFPL4, ADCY1, ZDHHC9, ZNF609, ERC1, VPS53, MLLT6, RBBP4, SBK1
